# Osteolineage cell, Undefined

Organism: Mus musculus
Source: CellMarker 2.0
Tissue: Undefined
Condition: normal

Marker genes (2):
- Sp7 (Sp7 transcription factor 7): reported as Osx; experiment (PMID 33979628)
- Col: experiment (PMID 33979628)

Papers: Integrated OMICs unveil the bone-marrow microenvironment in human leukemia. Cell reports 2021 (PMID 33979628)
